Organism: Mus musculus (genes given as human orthologs)
Source: Harmonizome dataset Allen Brain Atlas Adult Mouse Brain Tissue Gene Expression Profiles
Set type: tissue
Association: gene-tissue associations by differential expression of gene across tissues
Measurement: gene expression by in situ hybridization

High expression (224):
FITM2, UPP2, ADORA3, CCT8L2, GMPPB, ZNF689, DNM2, RHBDD3, CRYGN, ADAM30, ABHD16B, KLK10, OR4K2, GHRL, DNAI1, SERPINA7, SPDEF, PTH, ACMSD, RUNX2, IRX3, XAF1, MALSU1, NAE1, ZNF274,
ATP9A, GDAP2, BEST1, TSPO2, RMP64, BPIFB2, GGPS1, PARD3B, TRIM14, MNAT1, HIBCH, POLG2, FLYWCH1, APOH, PPP3R2, PFDN4, L3MBTL4, ACKR3, NOG, DSCC1, MOB1B, RBAK, AP5Z1, LYPD5, GDF2,
HPN, SCAMP1, PRAP1, TRAPPC1, PPP1R3G, SPIRE2, CEP250, ACHE, DOK3, RPGRIP1L, TUFM, GPR39, MARVELD3, TMEM52, ZNF449, WDR59, NOP10, ARL9, AP4E1, MUC5B, NEUROG2, ISL2, TMEM59L, ANKRD9, RWDD1,
NCF1, TRMT44, RAB3GAP1, PLPP4, SAP30L, NIPAL1, PTHLH, METTL16, MMS22L, FGD4, PKHD1, RRN3, PFKFB2, PGM3, TESMIN, TMEM86B, FARSA, SRPRA, RILP, C5orf63, G3BP2, NCBP3, MAGEA10, RHOBTB1, MAOA,
ZMAT1, BTBD2, LRIF1, CAVIN3, TSC1, TSLIG1, ICE2, MTMR4, RSBN1, IRAG2, JMJD6, KIF6, GBP2, HCCS, VGLL2, CHCHD7, SLMAP, TSEN2, PHTF1, SIMC1, RPS18, FKBP8, ALKBH6, POLH, GPR68,
NUP210L, INKA1, CEP295, ARPC5L, NEK4, CCSER2, WDR44, NECTIN4, PLAU, SMC2, PDRG1, POC1B, NSD2, NOL9, REG1B, GAMT, IPO8, LRRC75B, NFAT5, ATP8B1, HNRNPH2, GEMIN8, TCHP, TPD52L3, SESN2,
ESRP2, ZDHHC1, UBE2U, TMEM71, OR51I1, NEUROD4, FAM78A, RUFY1, SLC6A2, EXOC2, SARNP, TOP1MT, CCT6A, TDP2, C6orf120, NXPH4, CALCB, LBH, PRR5L, IFNA4, NOP14, WTAP, ABCC10, VPS33B, ITIH4,
RBM18, ZNF212, SPR, WWOX, TRABD, EIF1AX, TPRA1, ZNF454, ERH, GAL3ST1, SLC37A4, LDLRAD3, PARP12, ST8SIA6, LOC101928991, SCGB3A1, PRKAA1, MYOM2, VEGFA, HSDL1, CDK1, TMEM267, TASL, SGF29, ASXL2,
ATXN2, LYG2, MYADML2, SLC16A7, DNTTIP1, ZCCHC4, TMEM202, MAP7D2, CERS1, ETFBKMT, HARS1, CDX4, CPEB3, SOCS4, ORC5, NIPBL, PRMT7, GNA14, KLHL6, UBAP1, TMPRSS7, ZMYM1, XPO4, CYREN

Low expression (226):
UNG, TICAM1, CRABP2, DNAH2, CNTLN, CEP112, RFX3, PNRC2, SLFNL1, C10orf62, SPACA1, WBP2NL, GSTM1, ITGA1, GNGT1, TNFSF18, MSR1, CABP2, PBK, OR4C45, TXNIP, CLEC4G, SETBP1, LTF, SCN7A,
KDM8, PRR9, OR56A3, CRIP1, TLR9, OR2T8, ITIH1, HNF4G, PLXNC1, WDR74, KCNH6, C12orf56, OR10W1, HDAC10, HEMGN, DPY19L2, PRPH2, DEFB116, LRRC30, RAMP1, OR10Q1, TXN2, ADCY4, NEK8, FJX1,
CYSLTR2, ASPM, RNF186, CCNB2, OTULINL, L3HYPDH, ADAMTS15, SECTM1, RAMP2, DOCK7, ERCC8, MS4A13, POU5F1, C1QB, SLCO6A1, CD46, ZNF341, TAGLN2, CCDC180, TMEM38A, BLOC1S4, VKORC1, OR2V2, BACH2, MICU2,
CCDC134, COMMD3-BMI1, DAPK2, ZW10, WDR86, ISLR2, MUSK, CCT6B, DUSP2, APEX2, PUS3, RRAS2, FASTKD5, KCNH3, RPP21, FANCB, FOXL1, GTF2A2, NEURL4, LUM, PHF7, GP6, TCEAL7, IL4, DCX,
NCCRP1, C6orf141, OR10S1, CTXN2, TYRP1, PKP4, OR6K2, C8orf74, CXCR4, PRELID2, ADAM11, DYRK2, FBXL7, PUDP, DPYD, PTGS2, WFDC5, IL7R, OMP, SFRP4, CCDC71L, AXL, GPR179, A1CF, LOC101929327,
MAGEB5, SLC25A32, SLC10A1, FOXG1, SPATA31G1, BMP4, DAPP1, IL12RB1, PCDH9, TMEM119, FGF3, EFCC1, TNFSF13, KDF1, UCP1, C3orf52, C2orf81, GPC4, FOSL1, PCSK4, ERP27, TRIP13, TCFL5, POLQ, CFAP251,
RAG1, SLCO1B3, SVBP, TBC1D21, GATA3, IL34, TTLL10, LRRC38, ATAD2, GTF2H1, COL8A1, KCNK7, HNF1A, TFAP2D, ZDHHC23, GPX7, ATOH8, GPR33, TBXT, TMEM237, NPFF, OR4M1, BEND3, ADCY6, CYYR1,
TMEM54, COQ8B, LYSET, ST6GALNAC2, FSCN3, CRHR2, KIF18A, CLRN3, CD80, VSTM4, SLPI, UBA1, LIPK, RAB11FIP3, KRT6B, TMEM179B, CCND1, CYTH2, GFPT2, PCDHGA2, ABL2, SERP1, GPR4, UQCRQ, XYLT2,
CWC15, ARSK, GABPB2, LRR1, ALPI, LOC152586, ALKBH8, WDSUB1, PKD1L2, QPRT, ACVR2A, TWIST2, FARS2, SLC37A2, FZD2, DENND10, POU2F3, TTLL4, PTPN7, RIPPLY2, MEFV, OR56A4, ACAP2, ULBP1, SEC16A,
MRPS31

Gene list: r1 part of trigeminal sensory column
